# cortical actin cytoskeleton (GO:0030864)

Organism: Caenorhabditis elegans
Source: WormEnrichr library GO Cellular Component GeneRIF
Set type: genes linked to the term through PubMed papers that mention both

Genes (14):
aqp-8 dyn-1 rab-5 nmy-2 egg-3 arx-1 cyk-1 arx-7 unc-45 erm-1 ani-1 pph-6 pfn-1 act-2
